Organism: Homo sapiens
Source: DSigDB
Evidence: Therapeutic Target Database

Inhibitor (5):
ADRA1A, ADRA1B, ADRA1D, ADRA2A, ADRA2B

Compound: CHEMBL30534
